Organism: Schizosaccharomyces pombe
Source: PomBase single-locus phenotype annotations

Genes whose perturbation gives this phenotype (3):
- hop1 (synaptonemal complex-associated protein hop1): hop1delta (deletion, Other) PMID:20123974
- mek1 (meiosis-specific serine/threonine protein kinase): mek1delta (deletion, microscopy) PMID:20123974
- rec10 (meiotic recombination protein Rec10): rec10delta (deletion, microscopy) PMID:12665553

Phenotype: decreased regional homologous chromosome pairing
A cellular process phenotype in which homologous chromosome pairing during meiosis (synapsis) is decreased (i.e. occurs to a lower extent) in one or more specific regions of the chromosomes.
Identifier: FYPO:0003540
Synonyms: decreased localised homologous chromosome pairing; decreased regional homologous chromosome pairing at meiosis; decreased regional synapsis; reduced regional homologous chromosome pairing; regionally decreased homologous chromosome pairing
Parent terms: is a abnormal homologous chromosome pairing
